Gene class: Elevated expression in Neuroblastoma (cell line group)
Species: Homo sapiens
Database: Human Protein Atlas

Genes (736):
- MYT1: (cancer enhanced, 14.2 nTPM)
- FLRT1: (cancer enhanced, 5.6 nTPM)
- CEND1: (cancer enhanced, 24.3 nTPM)
- PRR36: (cancer enhanced, 17.0 nTPM)
- FAM222A (family with sequence similarity 222 member A): (cancer enriched, 49.6 nTPM)
- JAKMIP1: (group enriched, 8.0 nTPM)
- FBLL1 (fibrillarin like rRNA 2'-O-methyltransferase 1): (cancer enriched, 23.6 nTPM)
- DDR2: (cancer enhanced, 44.3 nTPM)
- GARNL3: (cancer enhanced, 7.4 nTPM)
- GREM2: (cancer enhanced, 6.6 nTPM)
- DAZ4: (cancer enhanced, 10.3 nTPM)
- ZNF536: (cancer enhanced, 9.5 nTPM)
- DACT3: (cancer enhanced, 17.1 nTPM)
- SRRM4: (cancer enhanced, 7.1 nTPM)
- CELF3: (cancer enriched, 66.0 nTPM)
- SGSM1: (cancer enhanced, 2.9 nTPM)
- ADAMTS17 (ADAM metallopeptidase with thrombospondin type 1 motif 17): (cancer enhanced, 6.0 nTPM)
- CCDC92B: (cancer enhanced, 5.6 nTPM)
- PTPRN: (cancer enhanced, 41.9 nTPM)
- MYOZ3: (cancer enhanced, 3.6 nTPM)
- FAM163B: (cancer enriched, 12.9 nTPM)
- CACNG4: (cancer enhanced, 65.6 nTPM)
- UNC5A: (cancer enhanced, 18.5 nTPM)
- SYT14: (cancer enhanced, 5.6 nTPM)
- CHST8 (carbohydrate sulfotransferase 8): (cancer enriched, 12.0 nTPM)
- EYA1 (EYA transcriptional coactivator and phosphatase 1): (cancer enhanced, 20.9 nTPM)
- NELL2: (group enriched, 58.4 nTPM)
- PLPP7: (cancer enhanced, 5.9 nTPM)
- HRH3: (group enriched, 9.3 nTPM)
- TMEM196: (cancer enhanced, 2.2 nTPM)
- IGSF9B: (cancer enhanced, 24.3 nTPM)
- SV2C: (cancer enriched, 9.0 nTPM)
- STAC (SH3 and cysteine rich domain): (cancer enhanced, 35.6 nTPM)
- ENSG00000286143: (cancer enhanced, 1.5 nTPM)
- P2RX3: (cancer enriched, 24.4 nTPM)
- RTN1: (cancer enriched, 89.0 nTPM)
- DDX25 (DEAD-box helicase 25): (cancer enhanced, 5.9 nTPM)
- GRIA4: (group enriched, 9.9 nTPM)
- GNAO1 (G protein subunit alpha o1): (cancer enhanced, 37.9 nTPM)
- CYGB: (group enriched, 103.1 nTPM)
- CCKAR: (group enriched, 7.5 nTPM)
- CHGB: (group enriched, 230.8 nTPM)
- CELF6: (cancer enhanced, 2.4 nTPM)
- STOX2: (cancer enhanced, 13.1 nTPM)
- CCDC184: (group enriched, 6.4 nTPM)
- CPLX1: (cancer enhanced, 27.0 nTPM)
- RGS4: (group enriched, 415.4 nTPM)
- CCDC177 (coiled-coil domain containing 177): (cancer enhanced, 2.3 nTPM)
- EVX2 (even-skipped homeobox 2): (cancer enhanced, 1.1 nTPM)
- ZNF711: (cancer enhanced, 31.8 nTPM)
- HTR1E: (cancer enriched, 2.3 nTPM)
- NEUROD1: (cancer enhanced, 16.4 nTPM)
- REC8: (cancer enhanced, 23.4 nTPM)
- PLD5: (cancer enhanced, 4.9 nTPM)
- RNF144A: (cancer enhanced, 27.7 nTPM)
- TFAP2B: (group enriched, 51.4 nTPM)
- NCAN: (group enriched, 8.2 nTPM)
- PYY (peptide YY): (group enriched, 2.7 nTPM)
- FRRS1L: (cancer enhanced, 2.3 nTPM)
- BRSK2: (cancer enhanced, 19.3 nTPM)
- MARCHF11: (cancer enriched, 83.4 nTPM)
- ACTL6B: (cancer enhanced, 27.1 nTPM)
- DACH2 (dachshund family transcription factor 2): (cancer enhanced, 1.0 nTPM)
- PLCXD3: (cancer enhanced, 6.5 nTPM)
- FBXL16: (cancer enhanced, 32.1 nTPM)
- NBEA: (cancer enhanced, 44.6 nTPM)
- RPS6KA6: (cancer enhanced, 7.7 nTPM)
- DDX1: (cancer enriched, 4589.7 nTPM)
- CNTNAP2: (cancer enhanced, 5.8 nTPM)
- NRXN2: (cancer enhanced, 24.9 nTPM)
- SHD: (cancer enriched, 113.3 nTPM)
- GREB1: (cancer enhanced, 28.9 nTPM)
- REEP2: (cancer enhanced, 37.1 nTPM)
- DCLK2: (cancer enhanced, 10.8 nTPM)
- TMEM130: (cancer enhanced, 12.7 nTPM)
- GALNT16: (cancer enhanced, 11.2 nTPM)
- SERTM2: (cancer enriched, 7.9 nTPM)
- CACNA2D2: (cancer enhanced, 26.8 nTPM)
- CCDC181: (cancer enhanced, 6.8 nTPM)
- RGS5: (cancer enriched, 878.5 nTPM)
- WFIKKN2: (group enriched, 4.5 nTPM)
- LHFPL4 (LHFPL tetraspan subfamily member 4): (group enriched, 13.0 nTPM)
- KCTD8: (cancer enhanced, 1.9 nTPM)
- SSTR2: (cancer enhanced, 18.2 nTPM)
- ANK2: (cancer enhanced, 43.8 nTPM)
- TAFA5: (group enriched, 20.1 nTPM)
- PKIA: (cancer enhanced, 43.0 nTPM)
- XKR7: (cancer enhanced, 10.2 nTPM)
- LRRC55: (cancer enhanced, 3.1 nTPM)
- EMILIN1: (cancer enhanced, 114.3 nTPM)
- VGF: (cancer enhanced, 141.0 nTPM)
- TMEM169: (cancer enriched, 19.5 nTPM)
- GNG3 (G protein subunit gamma 3): (cancer enriched, 48.8 nTPM)
- RBFOX1: (cancer enhanced, 4.4 nTPM)
- RAB3C: (cancer enriched, 6.4 nTPM)
- HS3ST2: (group enriched, 2.6 nTPM)
- GNG4 (G protein subunit gamma 4): (cancer enhanced, 122.0 nTPM)
- NALF1: (cancer enhanced, 7.4 nTPM)
- CSRNP3: (cancer enhanced, 6.4 nTPM)
- CALN1: (group enriched, 2.4 nTPM)
- KRTAP5-1: (cancer enhanced, 1.3 nTPM)
- FAIM2: (cancer enriched, 38.5 nTPM)
- SYT1: (cancer enhanced, 53.5 nTPM)
- PCDH17: (cancer enhanced, 6.4 nTPM)
- GALNTL6 (polypeptide N-acetylgalactosaminyltransferase like 6): (cancer enhanced, 2.6 nTPM)
- SYT4: (cancer enhanced, 53.9 nTPM)
- GATA3: (group enriched, 204.6 nTPM)
- MYRIP: (group enriched, 5.4 nTPM)
- ASPDH: (cancer enhanced, 8.3 nTPM)
- SCN5A: (cancer enhanced, 5.5 nTPM)
- KCNT2: (cancer enhanced, 4.0 nTPM)
- MRAP2: (cancer enhanced, 5.4 nTPM)
- PRR3: (cancer enhanced, 5.6 nTPM)
- DRD2: (cancer enhanced, 7.6 nTPM)
- NEUROD4 (neuronal differentiation 4): (group enriched, 1.5 nTPM)
- GPR50: (cancer enriched, 23.7 nTPM)
- FNDC4: (cancer enhanced, 16.8 nTPM)
- CRABP1: (group enriched, 180.6 nTPM)
- ADAM22: (cancer enhanced, 29.5 nTPM)
- SCRT2: (cancer enriched, 7.0 nTPM)
- TSPAN18: (group enriched, 31.1 nTPM)
- NOVA2: (cancer enriched, 11.5 nTPM)
- RASL10B: (cancer enhanced, 24.6 nTPM)
- FXYD6: (cancer enhanced, 151.9 nTPM)
- ZDHHC22: (cancer enhanced, 8.6 nTPM)
- ACE: (cancer enhanced, 17.2 nTPM)
- MYCN: (cancer enriched, 615.1 nTPM)
- STX1B: (cancer enhanced, 10.9 nTPM)
- ACVRL1: (cancer enhanced, 8.0 nTPM)
- TRPA1: (cancer enhanced, 7.2 nTPM)
- ATP6V1G2: (cancer enhanced, 5.2 nTPM)
- NNAT: (cancer enhanced, 150.4 nTPM)
- ELAVL3: (cancer enriched, 88.2 nTPM)
- FRZB: (cancer enhanced, 12.5 nTPM)
- DKK2 (dickkopf Wnt signaling pathway inhibitor 2): (group enriched, 19.4 nTPM)
- ZNF157: (cancer enhanced, 1.2 nTPM)
- NREP: (cancer enhanced, 300.3 nTPM)
- TBX20: (cancer enhanced, 11.0 nTPM)
- TRIM17: (cancer enhanced, 4.8 nTPM)
- CACNA2D1: (cancer enhanced, 30.6 nTPM)
- DPF1 (double PHD fingers 1): (cancer enhanced, 24.6 nTPM)
- FAM124A (family with sequence similarity 124 member A): (cancer enhanced, 6.6 nTPM)
- GALR1: (cancer enriched, 1.4 nTPM)
- GRIK2: (cancer enhanced, 6.2 nTPM)
- AMER3: (cancer enhanced, 4.5 nTPM)
- SCRT1: (cancer enriched, 6.5 nTPM)
- PAK5: (cancer enriched, 2.4 nTPM)
- ECE2: (cancer enhanced, 1.1 nTPM)
- GRM8: (cancer enriched, 6.5 nTPM)
- CAMKV: (cancer enriched, 23.5 nTPM)
- ABCD2: (group enriched, 3.5 nTPM)
- LHX8: (cancer enhanced, 4.0 nTPM)
- N4BP2L1 (NEDD4 binding protein 2 like 1): (group enriched, 8.9 nTPM)
- RIMS4: (cancer enriched, 25.3 nTPM)
- NRSN1: (cancer enriched, 35.5 nTPM)
- PHYHIPL: (cancer enriched, 21.1 nTPM)
- DPYSL4: (cancer enhanced, 63.8 nTPM)
- ADD2: (cancer enhanced, 43.0 nTPM)
- TCEAL7 (transcription elongation factor A like 7): (group enriched, 58.0 nTPM)
- HK3: (group enriched, 1.0 nTPM)
- LINGO4 (leucine rich repeat and Ig domain containing 4): (cancer enhanced, 1.0 nTPM)
- SPTBN4: (cancer enhanced, 4.8 nTPM)
- MAPK8IP2: (cancer enhanced, 26.1 nTPM)
- CCDC136: (cancer enhanced, 25.2 nTPM)
- HMCN2: (cancer enhanced, 5.4 nTPM)
- SYT3: (cancer enhanced, 6.4 nTPM)
- RD3: (cancer enhanced, 5.7 nTPM)
- MEIS1: (cancer enhanced, 38.0 nTPM)
- PIANP: (cancer enriched, 30.4 nTPM)
- UNC5C: (cancer enriched, 56.0 nTPM)
- NDRG4: (group enriched, 65.0 nTPM)
- NPR1: (cancer enhanced, 6.9 nTPM)
- HAND1: (group enriched, 88.8 nTPM)
- SIX3: (cancer enhanced, 13.6 nTPM)
- TRIM46: (cancer enhanced, 9.7 nTPM)
- CLVS1: (cancer enhanced, 2.7 nTPM)
- TGIF2LX: (cancer enhanced, 3.6 nTPM)
- PTGER1: (cancer enhanced, 1.6 nTPM)
- SERP2: (cancer enhanced, 5.1 nTPM)
- TCEAL5: (cancer enriched, 24.3 nTPM)
- FAM167A: (cancer enhanced, 32.4 nTPM)
- MEIS2: (cancer enhanced, 78.2 nTPM)
- KCNJ8: (cancer enhanced, 11.5 nTPM)
- PROX1: (cancer enhanced, 24.5 nTPM)
- CACNG7: (group enriched, 32.0 nTPM)
- MEX3A: (cancer enhanced, 68.4 nTPM)
- CCDC33: (cancer enhanced, 2.0 nTPM)
- DRGX: (group enriched, 5.3 nTPM)
- ZNF853: (cancer enhanced, 14.0 nTPM)
- TMEM59L: (cancer enhanced, 25.9 nTPM)
- TAGLN3: (cancer enhanced, 58.4 nTPM)
- HPCAL4: (cancer enriched, 5.7 nTPM)
- CELF4: (cancer enhanced, 14.3 nTPM)
- PROKR1: (group enriched, 1.2 nTPM)
- CPLX2: (cancer enhanced, 66.5 nTPM)
- CRB2: (cancer enhanced, 4.8 nTPM)
- KIF26A: (group enriched, 58.5 nTPM)
- CNTNAP5: (cancer enhanced, 1.5 nTPM)
- GRID1: (cancer enriched, 2.5 nTPM)
- TPBGL: (group enriched, 2.8 nTPM)
- RIPPLY2: (cancer enhanced, 19.1 nTPM)
- EBF4: (cancer enhanced, 15.8 nTPM)
- NEXMIF: (cancer enhanced, 1.3 nTPM)
- IL17RD: (cancer enhanced, 14.2 nTPM)
- CRYBB2: (cancer enhanced, 1.2 nTPM)
- NEFH (neurofilament heavy chain): (cancer enhanced, 43.5 nTPM)
- DPYSL5: (group enriched, 77.2 nTPM)
- CHRNB4: (cancer enriched, 34.5 nTPM)
- CAMK2A: (cancer enhanced, 1.3 nTPM)
- FAM184A (family with sequence similarity 184 member A): (cancer enhanced, 8.9 nTPM)
- SPEGNB: (cancer enhanced, 1.9 nTPM)
- HAND2: (cancer enriched, 313.4 nTPM)
- ZAR1 (zygote arrest 1): (cancer enriched, 3.4 nTPM)
- SLC5A7: (cancer enriched, 4.3 nTPM)
- ABCG4: (cancer enhanced, 1.4 nTPM)
- SHANK1: (cancer enhanced, 8.3 nTPM)
- SYT11: (cancer enhanced, 87.9 nTPM)
- CCDC188: (cancer enhanced, 8.4 nTPM)
- NAP1L5: (cancer enhanced, 20.3 nTPM)
- FOXN4: (cancer enhanced, 3.5 nTPM)
- PTGIR: (cancer enhanced, 7.7 nTPM)
- CCDC3: (cancer enhanced, 21.9 nTPM)
- ARC (activity regulated cytoskeleton associated protein): (group enriched, 21.6 nTPM)
- NEFM: (cancer enhanced, 79.7 nTPM)
- TRIB2: (cancer enhanced, 129.2 nTPM)
- INA (internexin neuronal intermediate filament protein alpha): (cancer enhanced, 66.0 nTPM)
- GDF6: (group enriched, 10.7 nTPM)
- MFAP4: (cancer enhanced, 110.6 nTPM)
- EML5: (cancer enriched, 35.2 nTPM)
- NANOS3: (cancer enhanced, 1.3 nTPM)
- RIC3: (cancer enhanced, 5.6 nTPM)
- OBP2A: (cancer enhanced, 1.8 nTPM)
- RHOXF1P3: (cancer enhanced, 4.4 nTPM)
- BEND4: (group enriched, 7.0 nTPM)
- FAM163A: (group enriched, 56.7 nTPM)
- OLFM1: (cancer enhanced, 78.3 nTPM)
- PNMA8C: (cancer enriched, 3.0 nTPM)
- TMEM132C: (group enriched, 2.7 nTPM)
- KCNAB1: (cancer enhanced, 6.1 nTPM)
- SOX11: (group enriched, 48.4 nTPM)
- SV2A: (cancer enhanced, 54.3 nTPM)
- DOC2B: (cancer enriched, 19.1 nTPM)
- SPATS1: (group enriched, 1.8 nTPM)
- ELAVL2: (cancer enhanced, 23.2 nTPM)
- CHRM1: (group enriched, 8.7 nTPM)
- CELF5: (cancer enhanced, 5.7 nTPM)
- LRRN2: (cancer enhanced, 9.4 nTPM)
- NTRK3: (cancer enhanced, 7.8 nTPM)
- OPRM1: (cancer enriched, 4.3 nTPM)
- NTN3: (cancer enhanced, 3.0 nTPM)
- AVPR1A: (cancer enhanced, 1.1 nTPM)
- KCNK10: (cancer enhanced, 2.5 nTPM)
- ST3GAL6: (group enriched, 15.7 nTPM)
- GUCA1A: (cancer enhanced, 1.7 nTPM)
- UBE2QL1: (cancer enhanced, 6.0 nTPM)
- MAB21L1: (cancer enriched, 122.4 nTPM)
- TMEM35A (transmembrane protein 35A): (cancer enhanced, 13.6 nTPM)
- SLIT3: (cancer enhanced, 66.3 nTPM)
- CDK5R2: (group enriched, 17.4 nTPM)
- RET (ret proto-oncogene): (group enriched, 97.7 nTPM)
- SLC18A1: (cancer enriched, 35.1 nTPM)
- TMEM145: (cancer enhanced, 23.6 nTPM)
- TRIL: (cancer enhanced, 5.5 nTPM)
- LRRTM1: (group enriched, 8.0 nTPM)
- GRIK5: (cancer enhanced, 19.3 nTPM)
- DBH: (cancer enriched, 209.4 nTPM)
- NACAD: (cancer enriched, 25.4 nTPM)
- SBK1: (cancer enhanced, 32.1 nTPM)
- ASIC2: (group enriched, 1.7 nTPM)
- IQSEC3: (cancer enhanced, 2.2 nTPM)
- PLCL1: (cancer enhanced, 2.3 nTPM)
- KCNJ9: (cancer enriched, 3.6 nTPM)
- APC2: (group enriched, 34.0 nTPM)
- TMEM198: (cancer enhanced, 19.7 nTPM)
- BSN: (cancer enhanced, 6.7 nTPM)
- KLHL13: (group enriched, 103.2 nTPM)
- PCDH8: (cancer enhanced, 2.4 nTPM)
- SLC18A2: (group enriched, 7.0 nTPM)
- FEV: (cancer enriched, 40.7 nTPM)
- CACNA1B: (cancer enhanced, 14.3 nTPM)
- VSTM2B: (cancer enhanced, 1.0 nTPM)
- GFRA2: (cancer enriched, 59.7 nTPM)
- RASL11B: (cancer enhanced, 12.5 nTPM)
- SLC8A3: (cancer enhanced, 7.9 nTPM)
- HOXD4: (cancer enhanced, 14.3 nTPM)
- CNTFR: (cancer enriched, 93.7 nTPM)
- ADAMTS9: (cancer enhanced, 45.5 nTPM)
- NKAIN1: (group enriched, 29.5 nTPM)
- TSPAN7: (cancer enhanced, 61.5 nTPM)
- MAST1: (cancer enhanced, 23.2 nTPM)
- GSG1L: (cancer enriched, 4.9 nTPM)
- CD248: (group enriched, 39.8 nTPM)
- TUBB2B: (cancer enhanced, 461.5 nTPM)
- EGR4: (cancer enhanced, 1.0 nTPM)
- PCDHA2: (cancer enhanced, 3.2 nTPM)
- DCHS1: (cancer enhanced, 28.7 nTPM)
- PRRT2: (cancer enhanced, 37.5 nTPM)
- CHGA: (cancer enriched, 570.3 nTPM)
- ADAMTSL2: (cancer enhanced, 4.5 nTPM)
- PCDHA8: (cancer enhanced, 1.3 nTPM)
- GPR173: (cancer enhanced, 31.5 nTPM)
- STRA6: (cancer enhanced, 30.0 nTPM)
- CNGA3: (cancer enriched, 1.5 nTPM)
- PPEF1: (group enriched, 5.4 nTPM)
- ICA1 (islet cell autoantigen 1): (cancer enhanced, 88.4 nTPM)
- PTN: (cancer enhanced, 73.5 nTPM)
- SYT9: (cancer enriched, 7.6 nTPM)
- NUDT11: (cancer enhanced, 27.2 nTPM)
- LOC128125816: (cancer enriched, 9.7 nTPM)
- SEPTIN3: (cancer enhanced, 48.8 nTPM)
- CNIH2: (cancer enhanced, 11.9 nTPM)
- DOK4 (docking protein 4): (cancer enhanced, 186.7 nTPM)
- VSTM2A: (group enriched, 7.7 nTPM)
- MGAT4C: (cancer enhanced, 1.3 nTPM)
- PCDHB4: (cancer enhanced, 3.3 nTPM)
- CBX2: (cancer enhanced, 76.7 nTPM)
- RBM20 (RNA binding motif protein 20): (cancer enhanced, 10.6 nTPM)
- RORB (RAR related orphan receptor B): (cancer enhanced, 6.9 nTPM)
- PRCD: (cancer enriched, 3.3 nTPM)
- ST6GAL2: (cancer enriched, 15.8 nTPM)
- TTBK1 (tau tubulin kinase 1): (cancer enriched, 9.0 nTPM)
- NXPH1: (cancer enhanced, 3.6 nTPM)
- C7: (cancer enriched, 50.9 nTPM)
- SULT4A1: (cancer enriched, 6.4 nTPM)
- ASTN1: (cancer enhanced, 4.6 nTPM)
- ZDHHC15: (cancer enhanced, 2.2 nTPM)
- NYNRIN: (cancer enhanced, 14.8 nTPM)
- TH: (group enriched, 62.3 nTPM)
- LRRTM2: (cancer enriched, 6.0 nTPM)
- UNC5B (unc-5 netrin receptor B): (cancer enhanced, 75.9 nTPM)
- RBFOX3: (cancer enhanced, 16.6 nTPM)
- RAPGEF4: (cancer enhanced, 10.0 nTPM)
- SLC6A15 (solute carrier family 6 member 15): (cancer enhanced, 38.9 nTPM)
- MLLT11: (cancer enhanced, 257.8 nTPM)
- CACNG2: (cancer enhanced, 1.1 nTPM)
- PDZD4: (cancer enriched, 46.8 nTPM)
- GAL: (cancer enhanced, 257.1 nTPM)
- KIF1A: (cancer enhanced, 78.9 nTPM)
- GABRB3: (cancer enhanced, 47.4 nTPM)
- TMEM151B: (cancer enriched, 26.5 nTPM)
- ARVCF (ARVCF delta catenin family member): (cancer enhanced, 27.0 nTPM)
- GLB1L3: (cancer enhanced, 3.2 nTPM)
- PPP1R16B: (group enriched, 15.9 nTPM)
- IGFBPL1: (group enriched, 122.0 nTPM)
- KCNH8: (cancer enhanced, 2.4 nTPM)
- PLSCR5 (phospholipid scramblase family member 5): (cancer enhanced, 5.5 nTPM)
- PLXNA4: (cancer enhanced, 14.1 nTPM)
- PCDHB12: (cancer enhanced, 3.3 nTPM)
- TBX3: (cancer enhanced, 85.1 nTPM)
- COLEC10: (cancer enhanced, 8.8 nTPM)
- NHSL2: (cancer enhanced, 10.8 nTPM)
- JAM2: (cancer enhanced, 9.7 nTPM)
- GAP43: (cancer enriched, 120.6 nTPM)
- APBA2: (cancer enhanced, 11.3 nTPM)
- PSD: (cancer enhanced, 16.3 nTPM)
- CHRNA7: (cancer enriched, 16.8 nTPM)
- SHF: (cancer enhanced, 43.8 nTPM)
- SNX32: (cancer enhanced, 1.4 nTPM)
- FRG2: (group enriched, 4.8 nTPM)
- VIP: (cancer enriched, 131.7 nTPM)
- PHOX2A: (cancer enriched, 337.6 nTPM)
- SMPD3: (cancer enhanced, 11.2 nTPM)
- SMIM28: (group enriched, 5.7 nTPM)
- CITED1: (group enriched, 9.0 nTPM)
- RNF157: (cancer enhanced, 49.4 nTPM)
- DCLK3: (cancer enriched, 1.4 nTPM)
- TSPAN11: (cancer enhanced, 12.5 nTPM)
- TTC9B: (cancer enriched, 27.0 nTPM)
- CTNND2: (cancer enhanced, 5.3 nTPM)
- TRIM67: (cancer enriched, 7.6 nTPM)
- GNG2: (cancer enhanced, 73.1 nTPM)
- SLC4A8: (cancer enriched, 24.4 nTPM)
- LAMP5: (group enriched, 37.5 nTPM)
- GAL3ST3: (cancer enhanced, 3.5 nTPM)
- EBF3: (cancer enhanced, 10.4 nTPM)
- LRCH2: (cancer enhanced, 8.3 nTPM)
- NSG1: (cancer enhanced, 58.3 nTPM)
- CUX2 (cut like homeobox 2): (cancer enhanced, 13.8 nTPM)
- EML6: (cancer enhanced, 7.2 nTPM)
- CTNNA2: (group enriched, 23.0 nTPM)
- SLC7A14 (solute carrier family 7 member 14): (cancer enriched, 10.1 nTPM)
- NOL4: (cancer enhanced, 7.7 nTPM)
- DLL3: (cancer enhanced, 17.9 nTPM)
- B3GAT2: (cancer enhanced, 2.2 nTPM)
- HS6ST3: (cancer enhanced, 3.3 nTPM)
- SHC2: (cancer enhanced, 12.1 nTPM)
- PLCD4: (cancer enhanced, 3.8 nTPM)
- ZCCHC18: (cancer enhanced, 3.4 nTPM)
- MYT1L: (cancer enriched, 10.2 nTPM)
- RGS8: (cancer enhanced, 2.4 nTPM)
- IL11RA: (cancer enhanced, 14.6 nTPM)
- AP3B2: (cancer enhanced, 23.2 nTPM)
- ADCYAP1: (cancer enhanced, 17.8 nTPM)
- GRIP2: (cancer enhanced, 5.0 nTPM)
- DLGAP2: (cancer enhanced, 1.5 nTPM)
- SPATA22: (cancer enhanced, 2.9 nTPM)
- DOK6: (cancer enhanced, 6.4 nTPM)
- PCDHA5: (cancer enhanced, 1.6 nTPM)
- CADPS: (cancer enhanced, 11.1 nTPM)
- AKAIN1: (cancer enhanced, 2.9 nTPM)
- GRIA2 (glutamate ionotropic receptor AMPA type subunit 2): (cancer enhanced, 5.4 nTPM)
- LRRC4: (cancer enhanced, 8.2 nTPM)
- RAMP2: (cancer enhanced, 25.4 nTPM)
- TMIGD2: (group enriched, 3.9 nTPM)
- PCDHGC4: (group enriched, 3.1 nTPM)
- SLC10A4: (group enriched, 50.9 nTPM)
- HPCA: (cancer enhanced, 4.7 nTPM)
- PPM1E (protein phosphatase, Mg2+/Mn2+ dependent 1E): (cancer enhanced, 15.0 nTPM)
- DRC5: (cancer enriched, 2.6 nTPM)
- GPC2: (cancer enriched, 45.6 nTPM)
- B3GALT1: (cancer enhanced, 3.0 nTPM)
- NT5C1A: (cancer enriched, 3.3 nTPM)
- KIF5C: (cancer enriched, 39.6 nTPM)
- ACSM4: (cancer enhanced, 1.2 nTPM)
- HFM1: (cancer enhanced, 1.9 nTPM)
- CNTN2: (cancer enriched, 5.8 nTPM)
- ADAMTS7: (cancer enhanced, 16.4 nTPM)
- PNMA8B: (cancer enriched, 1.5 nTPM)
- PRSS12: (cancer enhanced, 86.9 nTPM)
- KIF5A: (cancer enhanced, 31.0 nTPM)
- GPBAR1: (group enriched, 2.2 nTPM)
- TMEM179: (cancer enhanced, 23.9 nTPM)
- LGR5: (cancer enhanced, 28.1 nTPM)
- SATB1: (cancer enhanced, 56.1 nTPM)
- TMEM119: (cancer enhanced, 33.5 nTPM)
- SULT1C4: (group enriched, 14.0 nTPM)
- VAT1L (vesicle amine transport 1 like): (cancer enhanced, 17.6 nTPM)
- SST: (group enriched, 145.1 nTPM)
- DDC: (cancer enhanced, 108.9 nTPM)
- CHRNB2: (cancer enhanced, 18.9 nTPM)
- CNRIP1: (cancer enhanced, 51.2 nTPM)
- RNF150: (cancer enriched, 26.3 nTPM)
- DCX: (cancer enriched, 31.0 nTPM)
- SEPTIN6: (group enriched, 108.4 nTPM)
- ZFHX2: (cancer enhanced, 4.5 nTPM)
- HMX1: (cancer enriched, 7.5 nTPM)
- PCDHGB7: (cancer enhanced, 14.2 nTPM)
- SNAP91: (cancer enriched, 38.1 nTPM)
- CARMIL3: (cancer enhanced, 3.4 nTPM)
- TUBA1A: (cancer enhanced, 1234.9 nTPM)
- TMEM271: (cancer enhanced, 1.4 nTPM)
- ATL1: (cancer enhanced, 12.6 nTPM)
- DLGAP3 (DLG associated protein 3): (cancer enhanced, 5.3 nTPM)
- SGIP1 (SH3GL interacting endocytic adaptor 1): (cancer enhanced, 7.0 nTPM)
- ZNF704: (cancer enhanced, 23.1 nTPM)
- SHISA7: (cancer enhanced, 2.0 nTPM)
- ALK: (cancer enriched, 84.2 nTPM)
- ISLR2: (group enriched, 44.6 nTPM)
- RAB33A: (group enriched, 18.6 nTPM)
- FAM131B: (group enriched, 15.0 nTPM)
- PLPPR4: (group enriched, 19.7 nTPM)
- AQP10: (cancer enhanced, 1.1 nTPM)
- SCUBE1: (cancer enhanced, 5.5 nTPM)
- MAP2: (cancer enhanced, 63.9 nTPM)
- MSANTD3-TMEFF1: (group enriched, 35.8 nTPM)
- PABPC5: (cancer enhanced, 1.7 nTPM)
- MAPT: (group enriched, 13.7 nTPM)
- TMEM108: (cancer enriched, 56.7 nTPM)
- CLVS2: (group enriched, 11.7 nTPM)
- ENOX1: (cancer enhanced, 13.8 nTPM)
- CARTPT: (cancer enriched, 24.8 nTPM)
- DAZ2 (deleted in azoospermia 2): (cancer enhanced, 5.5 nTPM)
- SYN2: (group enriched, 20.5 nTPM)
- EFNA2: (cancer enhanced, 9.0 nTPM)
- RPH3A: (group enriched, 17.0 nTPM)
- MAP6: (cancer enriched, 32.0 nTPM)
- LINGO2 (leucine rich repeat and Ig domain containing 2): (cancer enhanced, 11.9 nTPM)
- DPP6: (cancer enriched, 11.0 nTPM)
- SEZ6L: (group enriched, 23.5 nTPM)
- KCTD16: (cancer enriched, 3.6 nTPM)
- KCNC1: (cancer enhanced, 7.7 nTPM)
- NYAP1: (cancer enhanced, 6.6 nTPM)
- ZNF423: (cancer enhanced, 16.7 nTPM)
- PCOLCE: (cancer enhanced, 253.8 nTPM)
- ADGRB3: (cancer enriched, 12.1 nTPM)
- C14orf39: (cancer enhanced, 6.0 nTPM)
- NSG2: (group enriched, 170.6 nTPM)
- NHLH2: (cancer enriched, 7.4 nTPM)
- PNMA3 (PNMA family member 3): (cancer enhanced, 2.2 nTPM)
- SVOP: (cancer enhanced, 4.6 nTPM)
- GRK3: (cancer enhanced, 38.9 nTPM)
- SLC6A2 (solute carrier family 6 member 2): (cancer enriched, 54.0 nTPM)
- RTL1: (cancer enriched, 51.0 nTPM)
- GDAP1L1: (cancer enriched, 111.7 nTPM)
- PCDHB14: (cancer enhanced, 10.8 nTPM)
- THSD7A (thrombospondin type 1 domain containing 7A): (cancer enriched, 11.5 nTPM)
- SCAMP5: (cancer enhanced, 76.5 nTPM)
- SRSF12 (serine and arginine rich splicing factor 12): (cancer enhanced, 6.9 nTPM)
- BEGAIN: (cancer enhanced, 16.6 nTPM)
- CNTN4: (cancer enhanced, 5.2 nTPM)
- SHISA3: (cancer enhanced, 17.8 nTPM)
- RIIAD1: (cancer enriched, 7.4 nTPM)
- GNG8: (cancer enriched, 54.4 nTPM)
- HOXD9: (cancer enhanced, 22.6 nTPM)
- EFNB3: (cancer enhanced, 17.5 nTPM)
- HTR3B: (cancer enriched, 2.9 nTPM)
- SHC3: (cancer enhanced, 10.6 nTPM)
- ASXL3: (cancer enhanced, 1.1 nTPM)
- SEZ6: (cancer enhanced, 14.3 nTPM)
- RNF228: (cancer enhanced, 1.3 nTPM)
- MTCL3: (cancer enriched, 45.6 nTPM)
- PLPPR3: (cancer enhanced, 20.8 nTPM)
- CNTNAP4: (cancer enhanced, 2.5 nTPM)
- ASIC4: (group enriched, 4.7 nTPM)
- WDR86: (group enriched, 10.4 nTPM)
- HGF: (cancer enhanced, 101.3 nTPM)
- FIMP1 (fertilization-influencing membrane protein 1): (cancer enriched, 8.3 nTPM)
- CAVIN4: (cancer enhanced, 6.6 nTPM)
- MACROH2A2: (cancer enhanced, 116.2 nTPM)
- C14orf132: (cancer enriched, 64.1 nTPM)
- MAB21L2 (mab-21 like 2): (cancer enriched, 140.1 nTPM)
- KIAA1549 (KIAA1549): (cancer enhanced, 20.4 nTPM)
- ENPP2: (cancer enhanced, 88.1 nTPM)
- FERD3L: (cancer enriched, 6.2 nTPM)
- POPDC2: (group enriched, 4.5 nTPM)
- NKX2-6: (group enriched, 3.7 nTPM)
- ST8SIA3: (cancer enhanced, 9.4 nTPM)
- SLC29A4: (cancer enhanced, 39.9 nTPM)
- GRIA3: (group enriched, 3.0 nTPM)
- ADCYAP1R1: (cancer enriched, 36.1 nTPM)
- INSM1: (group enriched, 15.3 nTPM)
- LRRC4B: (group enriched, 25.7 nTPM)
- HOXD8: (cancer enhanced, 27.5 nTPM)
- CDH10: (cancer enhanced, 7.1 nTPM)
- HAPLN4: (cancer enhanced, 1.2 nTPM)
- CAMK4 (calcium/calmodulin dependent protein kinase IV): (cancer enhanced, 27.8 nTPM)
- ADAMTS19: (cancer enriched, 7.7 nTPM)
- SLITRK6: (cancer enhanced, 40.6 nTPM)
- ZNF727: (cancer enhanced, 2.0 nTPM)
- RUNDC3B: (cancer enhanced, 1.8 nTPM)
- TMSB15A: (cancer enhanced, 157.0 nTPM)
- ISL1 (ISL LIM homeobox 1): (cancer enriched, 93.2 nTPM)
- CASKIN1: (cancer enhanced, 5.0 nTPM)
- DLK1: (group enriched, 489.9 nTPM)
- TMEFF1: (cancer enhanced, 28.7 nTPM)
- NCAM1: (cancer enhanced, 126.4 nTPM)
- ASCL1: (group enriched, 67.5 nTPM)
- UNC80 (unc-80 subunit of NALCN channel complex): (cancer enhanced, 4.2 nTPM)
- RTL5: (cancer enhanced, 5.6 nTPM)
- RBMS3: (cancer enhanced, 27.7 nTPM)
- CEP44: (cancer enriched, 125.8 nTPM)
- PRIMA1: (cancer enriched, 6.1 nTPM)
- RCOR2: (cancer enhanced, 38.1 nTPM)
- TLX3: (cancer enhanced, 8.4 nTPM)
- SPSB4: (cancer enhanced, 13.4 nTPM)
- THSD7B (thrombospondin type 1 domain containing 7B): (cancer enhanced, 3.4 nTPM)
- CHAT: (group enriched, 4.8 nTPM)
- CYSLTR2 (cysteinyl leukotriene receptor 2): (cancer enhanced, 2.9 nTPM)
- ST8SIA2: (group enriched, 18.3 nTPM)
- COLEC11: (cancer enriched, 27.6 nTPM)
- ADAD1: (group enriched, 2.3 nTPM)
- SYNPO2: (group enriched, 46.7 nTPM)
- SMIM45: (cancer enhanced, 2.8 nTPM)
- TLCD3B: (cancer enriched, 47.9 nTPM)
- PCBP3: (cancer enhanced, 37.3 nTPM)
- ST6GALNAC3: (group enriched, 13.8 nTPM)
- PLPPR5: (cancer enriched, 12.2 nTPM)
- TMEM121B: (cancer enhanced, 4.4 nTPM)
- ESRRG: (cancer enhanced, 14.7 nTPM)
- FAM162B: (group enriched, 7.7 nTPM)
- TWIST1: (cancer enhanced, 101.5 nTPM)
- NEUROG2: (cancer enriched, 15.0 nTPM)
- CYRIA: (cancer enhanced, 75.0 nTPM)
- CHODL: (cancer enhanced, 7.3 nTPM)
- PURG: (cancer enhanced, 6.5 nTPM)
- SLC1A2: (cancer enhanced, 4.0 nTPM)
- IGLON5: (group enriched, 15.2 nTPM)
- SH2D3C: (group enriched, 15.7 nTPM)
- ATP1A3: (cancer enhanced, 70.2 nTPM)
- KCNH2: (cancer enhanced, 41.8 nTPM)
- COL6A6: (group enriched, 3.5 nTPM)
- SCG2: (cancer enhanced, 319.4 nTPM)
- PALM: (cancer enhanced, 29.4 nTPM)
- ZNF595: (cancer enhanced, 132.6 nTPM)
- SCG3: (group enriched, 62.1 nTPM)
- UNC79: (cancer enhanced, 8.1 nTPM)
- MAOA (monoamine oxidase A): (cancer enhanced, 47.6 nTPM)
- IRX6 (iroquois homeobox 6): (cancer enhanced, 3.2 nTPM)
- NELL1 (neural EGFL like 1): (cancer enhanced, 9.8 nTPM)
- KCNH4: (cancer enhanced, 6.6 nTPM)
- FGF14: (cancer enhanced, 4.0 nTPM)
- RNF112: (cancer enriched, 15.4 nTPM)
- RIMS3: (cancer enhanced, 47.3 nTPM)
- RBP1: (cancer enhanced, 295.0 nTPM)
- GFRA3: (cancer enriched, 14.9 nTPM)
- PHF21B: (cancer enriched, 42.2 nTPM)
- TUB: (cancer enhanced, 50.5 nTPM)
- SMIM18: (cancer enriched, 5.6 nTPM)
- PDZRN3: (cancer enhanced, 23.9 nTPM)
- OGDHL: (cancer enhanced, 21.4 nTPM)
- SLC8A2: (cancer enhanced, 3.6 nTPM)
- PPFIA2 (PPFI scaffold protein A2): (group enriched, 5.6 nTPM)
- BRSK1: (cancer enhanced, 43.9 nTPM)
- PRPH: (group enriched, 158.4 nTPM)
- PTPRR: (cancer enhanced, 12.2 nTPM)
- SCN3B: (cancer enriched, 18.0 nTPM)
- MSI1: (cancer enhanced, 22.0 nTPM)
- GRIK3: (cancer enhanced, 7.0 nTPM)
- XKR5: (cancer enhanced, 3.3 nTPM)
- UNC13A: (cancer enhanced, 19.0 nTPM)
- CRYBA2 (crystallin beta A2): (cancer enhanced, 4.3 nTPM)
- TMEM229A: (group enriched, 11.4 nTPM)
- SMAD9: (cancer enhanced, 41.1 nTPM)
- CRMP1: (cancer enriched, 197.8 nTPM)
- DGKB: (group enriched, 4.0 nTPM)
- COX4I2: (group enriched, 1.7 nTPM)
- JPH4: (cancer enriched, 43.0 nTPM)
- NPY (neuropeptide Y): (group enriched, 353.3 nTPM)
- ANKRD45: (cancer enhanced, 2.3 nTPM)
- PCDHB6: (cancer enhanced, 4.5 nTPM)
- OPRD1: (cancer enhanced, 7.1 nTPM)
- C1orf21: (cancer enhanced, 11.7 nTPM)
- TRO: (cancer enhanced, 29.3 nTPM)
- PPY: (cancer enhanced, 2.2 nTPM)
- GPR22: (cancer enriched, 1.9 nTPM)
- TMOD1 (tropomodulin 1): (cancer enriched, 93.3 nTPM)
- LRRN3: (cancer enriched, 56.6 nTPM)
- RUNX1T1: (cancer enhanced, 11.6 nTPM)
- PCDHA3: (cancer enhanced, 3.3 nTPM)
- NUDT10: (group enriched, 7.6 nTPM)
- TMOD2: (cancer enhanced, 18.0 nTPM)
- SAMD14 (sterile alpha motif domain containing 14): (cancer enhanced, 9.8 nTPM)
- FNDC5: (group enriched, 21.7 nTPM)
- ZNF660: (cancer enhanced, 3.7 nTPM)
- OTUD7A: (cancer enhanced, 1.4 nTPM)
- PCDHAC1: (cancer enhanced, 3.2 nTPM)
- CD200: (cancer enhanced, 21.0 nTPM)
- STMN4: (cancer enriched, 60.8 nTPM)
- ATP2B3: (cancer enhanced, 9.1 nTPM)
- ARHGAP36: (cancer enriched, 37.1 nTPM)
- INSM2: (cancer enriched, 49.9 nTPM)
- SCHIP1: (cancer enriched, 53.4 nTPM)
- VANGL2: (cancer enhanced, 36.1 nTPM)
- CALY: (cancer enhanced, 1.5 nTPM)
- LRRC7: (cancer enhanced, 2.7 nTPM)
- SLC18A3: (cancer enhanced, 14.7 nTPM)
- GATA2: (cancer enhanced, 237.6 nTPM)
- FGF10 (fibroblast growth factor 10): (group enriched, 5.4 nTPM)
- INSRR: (cancer enriched, 7.5 nTPM)
- CPXM1 (carboxypeptidase X, M14 family member 1): (cancer enhanced, 82.6 nTPM)
- ACKR1: (group enriched, 2.2 nTPM)
- RND2: (cancer enhanced, 8.1 nTPM)
- ZNF454: (cancer enhanced, 1.9 nTPM)
- CNGB1: (cancer enhanced, 11.1 nTPM)
- LSAMP (limbic system associated membrane protein): (cancer enhanced, 16.3 nTPM)
- STMN2: (cancer enriched, 399.3 nTPM)
- SLC22A17: (cancer enhanced, 30.2 nTPM)
- HS3ST5: (cancer enhanced, 2.4 nTPM)
- HTR3A: (group enriched, 12.9 nTPM)
- CRACD: (cancer enhanced, 33.0 nTPM)
- SORCS1: (cancer enhanced, 25.9 nTPM)
- NTRK1: (group enriched, 17.4 nTPM)
- LMO1: (cancer enriched, 21.5 nTPM)
- RADIL: (cancer enhanced, 13.9 nTPM)
- SNAP25: (cancer enhanced, 52.2 nTPM)
- PDE2A: (group enriched, 23.3 nTPM)
- CLIP3: (cancer enhanced, 48.0 nTPM)
- CDO1: (cancer enhanced, 6.9 nTPM)
- GPRASP1: (cancer enhanced, 8.2 nTPM)
- VEGFD: (cancer enriched, 7.8 nTPM)
- TENM4: (cancer enhanced, 36.0 nTPM)
- GASK1A: (cancer enhanced, 1.9 nTPM)
- PHOX2B: (cancer enriched, 170.8 nTPM)
- MEX3B: (cancer enhanced, 24.4 nTPM)
- PIRT: (cancer enriched, 5.1 nTPM)
- PRRT4: (group enriched, 70.2 nTPM)
- ZKSCAN7: (cancer enhanced, 2.9 nTPM)
- KIF21A: (cancer enhanced, 113.1 nTPM)
- SCGN (secretagogin, EF-hand calcium binding protein): (group enriched, 6.9 nTPM)
- DAZ1 (deleted in azoospermia 1): (group enriched, 1.9 nTPM)
- LDHAL6A (lactate dehydrogenase A like 6A): (cancer enhanced, 2.9 nTPM)
- ST6GALNAC5: (cancer enhanced, 3.0 nTPM)
- ARK2C: (cancer enriched, 12.7 nTPM)
- KIF26B: (cancer enriched, 18.4 nTPM)
- KCNQ2: (cancer enhanced, 51.2 nTPM)
- FOXR2: (cancer enhanced, 3.7 nTPM)
- CPT1C: (cancer enhanced, 41.9 nTPM)
- DGKK: (cancer enhanced, 3.6 nTPM)
- NAALAD2: (cancer enhanced, 5.0 nTPM)
- PRLHR: (cancer enhanced, 1.5 nTPM)
- NPY2R: (cancer enriched, 4.5 nTPM)
- RAB39A: (cancer enhanced, 14.4 nTPM)
- DUSP26: (cancer enhanced, 28.5 nTPM)
- HAS1: (cancer enhanced, 3.4 nTPM)
- SYN1: (cancer enhanced, 10.1 nTPM)
- ST8SIA1: (group enriched, 4.3 nTPM)
- CBLN1 (cerebellin 1 precursor): (cancer enhanced, 18.5 nTPM)
- SRRM3: (cancer enriched, 16.6 nTPM)
- JPH3: (cancer enhanced, 6.1 nTPM)
- CRYGD: (cancer enhanced, 2.5 nTPM)
- ATCAY: (cancer enriched, 35.1 nTPM)
- MAP1B: (cancer enhanced, 131.4 nTPM)
- MAML3 (mastermind like transcriptional coactivator 3): (cancer enhanced, 14.9 nTPM)
- BEX1: (cancer enhanced, 312.9 nTPM)
- RUNDC3A: (group enriched, 48.1 nTPM)
- RIMBP2: (cancer enriched, 42.6 nTPM)
- VCY1B: (group enriched, 62.3 nTPM)
- ELAVL4 (ELAV like RNA binding protein 4): (cancer enriched, 135.7 nTPM)
- ENHO: (cancer enhanced, 11.2 nTPM)
- TCF4: (cancer enhanced, 66.6 nTPM)
- TBX2: (group enriched, 80.2 nTPM)
- SYP: (cancer enhanced, 55.7 nTPM)
- INS-IGF2: (group enriched, 1.6 nTPM)
- PCDHAC2: (cancer enhanced, 5.9 nTPM)
- FAM13C: (cancer enhanced, 7.4 nTPM)
- PSD2: (cancer enhanced, 1.6 nTPM)
- ARHGDIG: (cancer enhanced, 15.2 nTPM)
- B3GAT1: (cancer enhanced, 8.1 nTPM)
- TLX2: (cancer enriched, 116.2 nTPM)
- PCDHB10: (cancer enhanced, 10.6 nTPM)
- CHRNA3: (cancer enriched, 170.3 nTPM)
- C11orf96: (cancer enriched, 48.9 nTPM)
- KCNT1: (cancer enriched, 5.6 nTPM)
- ISLR: (cancer enhanced, 30.9 nTPM)
- KCNIP4: (cancer enhanced, 1.3 nTPM)
- ZNF804A: (cancer enhanced, 10.8 nTPM)
- KIAA0408: (cancer enriched, 30.0 nTPM)
- ZMAT4: (cancer enhanced, 6.9 nTPM)
- NMNAT2: (cancer enhanced, 39.2 nTPM)
- KCNB1: (cancer enhanced, 3.5 nTPM)
- FSD1: (cancer enhanced, 56.6 nTPM)
- PTCHD1 (patched domain containing 1): (cancer enhanced, 2.0 nTPM)
- KCTD12: (cancer enhanced, 43.5 nTPM)
- GJD2: (group enriched, 3.8 nTPM)
- HOXD3: (cancer enhanced, 9.3 nTPM)
- RAB3A: (cancer enhanced, 32.2 nTPM)
- FAM171A2: (cancer enhanced, 15.4 nTPM)
- KCNK9: (cancer enhanced, 1.1 nTPM)
- BEND5: (cancer enhanced, 3.8 nTPM)
- GRIN1: (cancer enhanced, 4.9 nTPM)
- ATP2B2: (cancer enhanced, 3.3 nTPM)
- MEIS3: (cancer enhanced, 71.0 nTPM)
- LRFN2: (cancer enhanced, 4.2 nTPM)
- RBMY1B: (cancer enhanced, 1.2 nTPM)
- CHRM2: (cancer enriched, 11.0 nTPM)
- PCYT1B: (cancer enhanced, 7.6 nTPM)
